Organism: Homo sapiens
Source: Enrichr library GTEx Tissues V8 2023
Set type: genes expressed above or below average in a tissue or tissue sample
Resource: https://gtexportal.org/home/

Up-regulated or higher (100):
- PGA5 (pepsinogen A5)
- CAPN13 (calpain 13)
- KCNE2 (potassium voltage-gated channel subfamily E regulatory subunit 2)
- CTSE (cathepsin E)
- LIPH (lipase H)
- C9orf152 (chromosome 9 open reading frame 152)
- NBPF12 (NBPF member 12)
- KPNA7 (karyopherin subunit alpha 7)
- RFLNA (refilin A)
- TOX3 (TOX high mobility group box family member 3)
- AKR1B10 (aldo-keto reductase family 1 member B10)
- GPR155 (G protein-coupled receptor 155)
- B3GNT3 (UDP-GlcNAc:betaGal beta-1,3-N-acetylglucosaminyltransferase 3)
- COL2A1 (collagen type II alpha 1 chain)
- MECOM (MDS1 and EVI1 complex locus)
- PGA3 (pepsinogen A3)
- MCIDAS (multiciliate differentiation and DNA synthesis associated cell cycle protein)
- SLC4A2 (solute carrier family 4 member 2)
- CYSTM1 (cysteine rich transmembrane module containing 1)
- SLC9A2 (solute carrier family 9 member A2)
- ANXA10 (annexin A10)
- B4GALNT3 (beta-1,4-N-acetyl-galactosaminyltransferase 3)
- CLDN18 (claudin 18)
- SLC26A9 (solute carrier family 26 member 9)
- FOXQ1 (forkhead box Q1)
- MUC6 (mucin 6, oligomeric mucus/gel-forming (gene/pseudogene))
- MYH13 (myosin heavy chain 13)
- ESRRG (estrogen related receptor gamma)
- ATP4B (ATPase H+/K+ transporting subunit beta)
- TPCN2 (two pore segment channel 2)
- CA2 (carbonic anhydrase 2)
- PTGDR2 (prostaglandin D2 receptor 2)
- CCKBR (cholecystokinin B receptor)
- TMEM92 (transmembrane protein 92)
- SULT1C2 (sulfotransferase family 1C member 2)
- FRMD1 (FERM domain containing 1)
- AGR2 (anterior gradient 2, protein disulphide isomerase family member)
- CYP2S1 (cytochrome P450 family 2 subfamily S member 1)
- AKR7L (aldo-keto reductase family 7 like (gene/pseudogene))
- EPN3 (epsin 3)
- GHRL (ghrelin and obestatin prepropeptide)
- SLC5A5 (solute carrier family 5 member 5)
- AMACR (alpha-methylacyl-CoA racemase)
- TFF2 (trefoil factor 2)
- A4GNT (alpha-1,4-N-acetylglucosaminyltransferase)
- AKR7A3 (aldo-keto reductase family 7 member A3)
- MUC1 (mucin 1, cell surface associated)
- DAZ1 (deleted in azoospermia 1)
- CCKAR (cholecystokinin A receptor)
- GKN2 (gastrokine 2)
- GKN1 (gastrokine 1)
- XYLT2 (xylosyltransferase 2)
- S100P (S100 calcium binding protein P)
- RASSF6 (Ras association domain family member 6)
- FUT1 (fucosyltransferase 1 (H blood group))
- DUOXA2 (dual oxidase maturation factor 2)
- PSCA (prostate stem cell antigen)
- ARL14 (ARF like GTPase 14)
- CA9 (carbonic anhydrase 9)
- MUC5AC (mucin 5AC, oligomeric mucus/gel-forming)
- CXCL17 (C-X-C motif chemokine ligand 17)
- PALM3 (paralemmin 3)
- LIPF (lipase F, gastric type)
- GPRC5C (G protein-coupled receptor class C group 5 member C)
- BAIAP2L1 (BAR/IMD domain containing adaptor protein 2 like 1)
- FOXA3 (forkhead box A3)
- PIK3C2G (phosphatidylinositol-4-phosphate 3-kinase catalytic subunit type 2 gamma)
- CAPN8 (calpain 8)
- FER1L6 (fer-1 like family member 6)
- SLC60A1 (solute carrier family 60 member 1)
- VILL (villin like)
- FMO5 (flavin containing dimethylaniline monoxygenase 5)
- TRIM73 (tripartite motif containing 73)
- TMED6 (transmembrane p24 trafficking protein 6)
- GCNT4 (glucosaminyl (N-acetyl) transferase 4)
- CAPN9 (calpain 9)
- SLC9A1 (solute carrier family 9 member A1)
- PGA4 (pepsinogen A4)
- VSIG1 (V-set and immunoglobulin domain containing 1)
- TFF1 (trefoil factor 1)
- TRIM74 (tripartite motif containing 74)
- TRIM50 (tripartite motif containing 50)
- PGC (progastricsin)
- PDILT (protein disulfide isomerase like, testis expressed)
- CLIC6 (CLIC family member 6)
- ALDH1A1 (aldehyde dehydrogenase 1 family member A1)
- BARX1 (BARX homeobox 1)
- ATP4A (ATPase H+/K+ transporting subunit alpha)
- MYRF (myelin regulatory factor)
- FOXA2 (forkhead box A2)
- ADAM28 (ADAM metallopeptidase domain 28)
- GALE (UDP-galactose-4-epimerase)
- SLC9A4 (solute carrier family 9 member A4)
- VWA2 (von Willebrand factor A domain containing 2)
- GPER1 (G protein-coupled estrogen receptor 1)
- GBGT1 (globoside alpha-1,3-N-acetylgalactosaminyltransferase 1 (FORS blood group))
- VSIG2 (V-set and immunoglobulin domain containing 2)
- RFX6 (regulatory factor X6)
- CHIA (chitinase acidic)
- ANKRD22 (ankyrin repeat domain 22)

Set: Stomach Male 50-59
